Tripelennamine H1-Antihistamine Action
Rattus norvegicus, SMPDB, Enrichment Map gene sets

Identifier: SMP0057587
Note: members projected from human orthologs

Genes (7):
- Nfkb1 (nuclear factor kappa B subunit 1)
- Plcb1 (phospholipase C beta 1)
- Hrh1 (histamine receptor H 1)
- Gnb1 (G protein subunit beta 1)
- Itpr1 (inositol 1,4,5-trisphosphate receptor, type 1)
- Gnaq (G protein subunit alpha q)
- Prkcb (protein kinase C, beta)
